ZNF474 (zinc finger protein 474)
Homo sapiens, ChEA3 tissue library, liver

Content: genes co-expressed with the factor in samples of this tissue

Co-expressed genes (300):
RPL15P2, DGKZP1, TRBV5-1, RPL39P34, CABCOCO1, CTB-47B8.1, RP11-467I20.3, TRBV19, CTD-3018O17.6, AC010240.3, EEF1B2P3, TRBV4-1, RP11-51L5.2, LAMB4, MTND1P22, RP11-613M10.9, OR52K3P, HNRNPA1P58, OR1F12P, AC011290.5, KRT27, AC004066.2, RP11-428P16.2, LL0XNC01-240C2.1, OTOA,
RP11-68E19.1, AC108448.2, CHIAP2, TPT1P7, RP11-481H12.1, ESX1, GNG3, TBC1D20, ZNF630, RP11-342M1.7, KRT18P35, RP11-752P2.2, ZNF285BP, WDR64, KRTAP5-1, ADH5P4, HMGA1P5, TMSB15B, RP11-266I3.9, SERP2, RP11-700P18.2, EIF4A1P7, DBIP2, RP11-63K6.4, AC108925.1,
DGKI, SAMTOR, TLK2P1, OR4F8P, H2BW2, RP11-790J24.2, UBE2V1P11, RP11-20D14.4, PGBD3, RP11-322A17.1, RP11-26H16.4, FUNDC2P4, ARRDC5, GGTLC1, RP11-146F11.2, RPL3P4, SULT6B1, USP50, AKR1B1P1, OR5P4P, RPL5P9, FKBP1AP3, RPL27AP8, RP4-630C24.1, ACTR3BP6,
OR5F2P, RP11-748H22.2, RP11-252O18.2, BTBD7P2, OR4K16P, OR4A16, AC092570.4, IGHVIII-11-1, MTND1P26, ZFP64P1, RP11-159H20.3, MTND4P31, OR4A18P, AC079325.5, RP3-428A13.1, OR6C1, YPEL5P3, RP11-226P1.1, NEK2P2, AC009965.1, TAAR6, RP11-638L3.2, AC068538.2, CTB-23I7.2, MTND5P22,
NUTF2P4, RP11-552J9.14, LCE3C, DUTP3, PRMT5P1, RPL7AP61, MRPS17P3, MED15P1, OR52A1, RP11-366M4.6, KYNUP3, HAUS8P1, RP11-349A22.3, RP11-101E19.7, BTF3L4P4, HMGN2P26, TPT1P6, HNF4GP1, POM121L3P, RP11-232D9.2, RAET1M, NF1P3, ZNF859P, LDHAL6DP, OR2U1P,
CTC-369M3.1, MTND1P30, PRR30, RP11-467I20.5, RPL3P13, RP11-104D21.2, SDCBP2P1, RP11-386B13.1, MTCO2P7, TRIM64C, DPPA2P2, ARL2BPP4, OR52B1P, ZDHHC20P2, SAMD14, OR4X2, OR4A44P, EIF4BP4, AC114755.3, RP4-706A16.3, RPS3AP42, RP11-536C10.2, PRPF38AP2, RP11-1217F2.1, RP11-307I2.1,
ART2BP, OR6C71P, CNOT4P1, SMCO4P1, RPL5P21, AC151960.1, RP11-666A1.7, AC007568.1, DEFB113, AC016772.4, PITX3, HSPB1P2, RPS3AP2, OR8K2P, RP11-291C6.1, RP11-588F10.1, RP11-760D2.4, DEFB105A, AHCYP7, AC006026.1, VTA1P1, RP11-488I4.2, MTCO3P40, BCAS2P1, HMGN1P32,
RP11-1072N2.2, C1GALT1P3, RP11-419N10.5, CTC-429C10.7, TMSB4XP1, ATP5MGP5, OR10H2, CTD-2314B22.2, CTD-2613O8.1, RP1-127L4.10, XTBD1P2, CHCHD4P2, RBM22P6, HTR3D, CTB-63M22.1, RP11-567B20.2, FRG2IP, ADAM3B, RP11-359P18.1, AC073310.4, LA16C-2F2.5, NIPA2P2, CTD-2132H18.5, OR6C65, HNRNPA1P63,
PPIAP17, RP11-552E4.2, RP11-718B12.5, DNAI3, OR2G2, HMGB1P25, RP11-77G22.2, RP11-101E5.2, CTC-459F4.8, SERBP1P4, NRBF2P1, OR5AS1, ELOCP24, RP11-967K21.2, RP11-235D19.4, RP11-748L13.2, CTD-2345H1.1, RP11-1217F2.17, HMGB1P42, AP000349.1, AP000349.2, CTD-3020H12.3, VN2R1P, RPS4XP4, RPL7P53,
CAP1P2, BNIP3P35, CYP2C44, SERPINE4P, NIPA2P4, AC009518.2, OR7E36P, DEFB135, CH17-53B9.4, GNAQ, HSPE1P20, RP6-166C19.22, RP11-506K19.2, DNASE2B, ACTR3BP2, DCLRE1CP1, TXNP5, DNAI7, AC009474.2, OR6V1, RPE65, RP11-293F5.8, RPS15AP7, ARL5AP1, RP11-528A10.2,
RP11-320N7.1, RPL7P23, RP11-416A17.1, RFPL4AP7, RP11-486M3.2, LAPTM4BP2, HNRNPKP3, RP11-123M21.2, IGHVIII-20-2, OR51A3P, RP11-463C14.1, OR11H1, MTND6P13, TAS2R5, DMRTC1, BORCS8P1, DPH3P2, RP11-585F1.8, RP11-325M4.2, RP13-650G11.1, KRTAP4-12, OLFM5P, RP11-357K9.2, CSTL1, HIGD1AP12,
MRPS15P1, RP11-5O23.1, RP11-511B7.1, AC105443.2, NEDD9, UBE2A, MRPS18CP4, NDUFAF4P2, RP5-837O21.2, PRR21, TRIM64DP, CH17-118O6.4, RP11-360K13.2, SNRPBP1, RP11-457M11.6, AC007204.3, RP11-746M1.8, OR10A4, HPRT1P2, RP11-19P22.6, RP3-416J7.1, AC079809.2, RP11-500M8.6, CCDC160, RP11-45J1.1
